Organism: Homo sapiens
Source: Human Phenotype Ontology gene annotations

Genes with this phenotype in their diseases (4):
- AAAS (aladin WD repeat nucleoporin): Triple A syndrome (ORPHA:869, frequent)
- GMPPA (GDP-mannose pyrophosphorylase A): Triple A syndrome (ORPHA:869, frequent)
- HSD3B2 (hydroxy-delta-5-steroid dehydrogenase, 3 beta- and steroid delta-isomerase 2): congenital adrenal hyperplasia due to 3-beta-hydroxysteroid dehydrogenase deficiency (OMIM:201810, 2/3)
- TRAPPC11 (trafficking protein particle complex subunit 11): Triple A syndrome (ORPHA:869, frequent)

Phenotype: Impaired cortisol response to corticotropin releasing hormone stimulation test
Failure of cortisol levels to respond adequately (by increasing) to the corticotropin releasing hormone stimulation test.
Identifier: HP:0031078
Parent terms: is a Abnormal response to corticotropin releasing hormone stimulation test
